Compound: (-)-p-Bromotetramisole Oxalate
Species: Homo sapiens
Database: Probes & Drugs

Targets (16):
- ALPL (alkaline phosphatase, biomineralization associated): cellular pActivity 5.75
- BLM (BLM RecQ like helicase): biochemical pActivity 7.6
- CHRM1 (cholinergic receptor muscarinic 1): biochemical pActivity 4.85
- CYP1A2 (cytochrome P450 family 1 subfamily A member 2): biochemical pActivity 4.8
- CYP3A4 (cytochrome P450 family 3 subfamily A member 4): biochemical pActivity 4.6
- FTL (ferritin light chain): biochemical pActivity 4.4
- GMNN (geminin DNA replication inhibitor): biochemical pActivity 5.15
- IMPA1 (inositol monophosphatase 1): biochemical pActivity 6.3
- KDM4E (lysine demethylase 4E): biochemical pActivity 4.95
- KMT2A (lysine methyltransferase 2A): biochemical pActivity 4.05
- LMNA (lamin A/C): biochemical pActivity 5.25
- NFKB1 (nuclear factor kappa B subunit 1): biochemical pActivity 4.9
- PKM (pyruvate kinase M1/2): biochemical pActivity 4.0
- PTPN11 (protein tyrosine phosphatase non-receptor type 11): biochemical pActivity 4.25
- THPO (thrombopoietin): biochemical pActivity 4.6
- TSHR (thyroid stimulating hormone receptor): biochemical pActivity 6.9
